GO term: signal recognition particle binding
Species: Nakaseomyces glabratus CBS 138
Database: Gene Ontology annotations
Description: Binding to a signal recognition particle.
Identifier: GO:0005047
Parent terms: is a ribonucleoprotein complex binding
Aspect: molecular function
Evidence codes: IEA electronic annotation

Genes annotated directly (1):
- CAGL0H00869g: enables, IEA
